Organism: Homo sapiens
Source: Harmonizome dataset GO Biological Process Annotations 2023
Set type: biological process
Association: gene-biological process associations from curated gene annotations
Measurement: association by literature curation

Genes (32):
AMH CD84 PLA2G10 FCGR2B PJA2 MMP8 SPHK1 GPR137B IL31RA CD74 HSPD1 BPI CEBPA IL6 IRGM IL4 WNT5A SHPK CD200 MYO18A TNIP2 THBS1 NR1H3 LRFN5 TLR4
IL33 KARS1 MFHAS1 SPACA3 EHHADH ZC3H12A TLR6

Set: regulation of macrophage activation
Any process that modulates the frequency or rate of macrophage activation. (Gene Ontology, GO_0043030)
Link: http://amigo.geneontology.org/amigo/term/GO_0043030
